# MP:0002947 increased hemangioma incidence

Organism: Mus musculus
Source: Enrichr library MGI Mammalian Phenotype 2017
Set type: genes associated with a phenotype

Genes (11):
- Pten (phosphatase and tensin homolog)
- Tbrg1 (transforming growth factor beta regulated gene 1)
- Rint1 (RAD50 interactor 1)
- Tusc2 (tumor suppressor 2, mitochondrial calcium regulator)
- Actb (actin, beta)
- Pms2 (PMS1 homolog2, mismatch repair system component)
- Fbxo4 (F-box protein 4)
- Iqgap2 (IQ motif containing GTPase activating protein 2)
- Tsc1 (TSC complex subunit 1)
- Stk11 (serine/threonine kinase 11)
- Hmgn1 (high mobility group nucleosomal binding domain 1)
